Organism: Drosophila melanogaster
Source: Gene Ontology annotations
Aspect: biological process
Evidence codes: IDA direct assay; IMP mutant phenotype

Genes annotated directly (2):
- loqs (loquacious): involved in, IDA PMID:20037596
- mael (maelstrom): involved in, IMP PMID:12538514

Further genes annotated to more specific terms (9):
- Cul3 (Cullin 3)
- Dis3l2 (Dis3 like 3'-5' exoribonuclease 2)
- Dora (Dorado)
- EloB (Elongin B)
- EloC (Elongin C)
- lncRNA:marge (long non-coding RNA:marge)
- Regnase-1 (Regnase 1)
- UbcE2M (NEDD8-conjugating enzyme UbcE2M)
- zld (zelda)

GO term: miRNA metabolic process
The chemical reactions and pathways involving miRNA, microRNA, a class of single-stranded RNA molecules of about 21-23 nucleotides in length, which regulates gene expression.
Identifier: GO:0010586
Synonyms: microRNA metabolic process
Parent terms: is a RNA metabolic process
Child terms with annotated genes: miRNA catabolic process (8); miRNA transcription (1)
